Organism: Caenorhabditis elegans
Source: Gene Ontology annotations
Aspect: biological process
Evidence codes: IBA biological aspect of ancestor

Genes annotated directly (2):
- trmt-10A (tRNA (guanine(9)-N(1))-methyltransferase): involved in, IBA
- C53A5.17 (tRNA (guanine(37)-N(1))-methyltransferase): involved in, IBA

GO term: tRNA N1-guanine methylation
The process whereby a guanine in tRNA is methylated at position N1 of the guanine.
Identifier: GO:0002939
Parent terms: is a tRNA methylation
